# CoA-synthesizing protein complex

Organism: Aspergillus nidulans FGSC A4
Source: Gene Ontology annotations
Aspect: cellular component
Evidence codes: IEA electronic annotation

A multisubunit complex likely involved in the synthesis of coenzyme A (CoA). In S. cerevisiae, the complex consists of at least Cab2, Cab3, Cab4 and Cab5 but may also include Sis2 and Vhs3. The latter subunits are shared by the GO:0071513 phosphopantothenoylcysteine decarboxylase complex that catalyses the third step of the coenzyme A (CoA) biosynthetic pathway.

Genes annotated directly (1):
- ANIA_04830 (phosphopantothenate--cysteine ligase CAB2): part of, IEA

Identifier: GO:1990143
Synonyms: CoA-SPC; coenzyme A-synthesizing protein complex
Parent terms: is a catalytic complex
